# sweat gland disease

Organism: Caenorhabditis elegans
Source: Alliance of Genome Resources disease annotations
Evidence codes: IEA electronic annotation

A skin disease located in the sweat glands.

Associated genes (3):
- ctl-3 (Catalase): marker via orthology, IEA based on CAT (Hsa)
- ctl-2 (Peroxisomal catalase 1): marker via orthology, IEA based on CAT (Hsa)
- ctl-1 (Catalase-2): marker via orthology, IEA based on CAT (Hsa)

Further genes annotated to more specific terms (8):
aph-2 cah-5 cpi-2 itr-1 K08B4.7 pen-2 pop-1 sel-12

Identifier: DOID:1383
Synonyms: sweat gland diseases
Parent terms: is a skin disease
Child terms with annotated genes: hypohidrosis (4); hidradenitis (3); Hyperhidrosis (1)
